phosphatidylethanolamine biosynthesis I
Mus musculus, MouseCyc, ConsensusPathDB

Genes (5):
ENSMUSG00000023795, Pisd, Pisd-ps1, Ptdss1, Ptdss2
